3-methylcrotonyl-coa carboxylase deficiency
Homo sapiens, Harmonizome dataset DISEASES Text-mining Gene-Disease Association Evidence Scores

An amino acid metabolic disorder that has_material_basis_in mutations in the MCCC1 and MCCC2 genes causing inadequate levels of the enzyme 3-methylcrotonyl-CoA carboxylase that helps break down proteins containing the amino acid leucine. This disease has_symptom muscular hypotonia (weak muscle tone), has_symptom muscular atrophy, has_symptom feeding difficulties, has_symptom recurrent episodes of vomiting and diarrhea, and has_symptom lethargy. (Human Disease Ontology, DOID_0050710)

Set type: disease
Association: gene-disease associations from automated text-mining of biomedical literature
Measurement: association by text-mining

Genes (17):
- MCCC1 (methylcrotonyl-CoA carboxylase subunit 1)
- MCCC2 (methylcrotonyl-CoA carboxylase subunit 2)
- HMGCL (3-hydroxy-3-methylglutaryl-CoA lyase)
- PCP2 (Purkinje cell protein 2)
- CUTA (cutA divalent cation tolerance homolog)
- CGB7 (chorionic gonadotropin subunit beta 7)
- CGB5 (chorionic gonadotropin subunit beta 5)
- ACADS (acyl-CoA dehydrogenase short chain)
- HLCS (holocarboxylase synthetase)
- CGB3 (chorionic gonadotropin subunit beta 3)
- CGB8 (chorionic gonadotropin subunit beta 8)
- IVD (isovaleryl-CoA dehydrogenase)
- PC (pyruvate carboxylase)
- HADH (hydroxyacyl-CoA dehydrogenase)
- PTS (6-pyruvoyltetrahydropterin synthase)
- MMD (monocyte to macrophage differentiation associated)
- GSR (glutathione-disulfide reductase)
